# SNUPN-related muscular dystrophy with or without multi-system involvement

Organism: Homo sapiens
Source: GenCC gene-disease validity submissions

Genes (1):
- SNUPN (snurportin 1): strong (autosomal recessive, ClinGen) PMID:20603608 PMID:38366623

Identifier: MONDO:0100584
